Organism: Schizosaccharomyces pombe
Source: PomBase single-locus phenotype annotations

Genes whose perturbation gives this phenotype (14):
- swi2 (DNA recombination mediator Swi2): swi2-AT12-AA (amino_acid_mutation, Not assayed or wild type, quantitative PCR) PMID:36951094; swi2-AT2-A (amino_acid_mutation, Not assayed or wild type, quantitative PCR) PMID:36951094; swi2-AT1-A (amino_acid_mutation, Not assayed or wild type, quantitative PCR) PMID:36951094; 1 more
- rad21 (mitotic cohesin complex non-SMC subunit Rad21): rad21-K1 (unknown, Not assayed or wild type, Other) PMID:11780129
- swi6 (heterochromatin (HP1) family chromodomain protein Swi6): swi6delta (deletion, quantitative PCR) PMID:36951094; swi6delta (deletion, Other) PMID:11780129
- cul4 (CLRC complex subunit, cullin 4): cul4-1 (fusion_or_chimera, Not assayed or wild type, cell growth assay) PMID:16127433
- set1 (histone H3-K4 methyltransferase Set1): set1delta (deletion, gel electrophoresis) PMID:35908934; set1delta (deletion, quantitative PCR) PMID:36951094; set1-Y897A (amino_acid_mutation, Not assayed or wild type, gel electrophoresis) PMID:35908934
- psc3 (mitotic cohesin complex non-SMC subunit Psc3): psc3-2T (unknown, Not assayed or wild type, Other) PMID:11780129; psc3-1T (unknown, Not assayed or wild type, Other) PMID:11780129; psc3-4T (unknown, Not assayed or wild type, Other) PMID:11780129
- rhp6 (ubiquitin-conjugating enzyme E2 2): rhp6delta (deletion, gel electrophoresis) PMID:35908934
- brl2 (histone H2B-K119 ubiquitin ligase complex (HULC) subunit, ubiquitin-protein ligase E3 Brl2): brl2delta (deletion, gel electrophoresis) PMID:35908934
- raf1 (CLRC ubiquitin ligase complex WD repeat subunit Raf1/Dos1): raf1delta (deletion, cell growth assay) PMID:16157682
- brl1 (histone H2B-K119 ubiquitin ligase complex (HULC) subunit, ubiquitin-protein ligase E3 Brl1): brl1delta (deletion, gel electrophoresis) PMID:35908934
- hht3 (histone H3 h3.3): hht3-K9M (amino_acid_mutation, Not assayed or wild type, reporter gene assay) PMID:27648579
- pol1 (DNA-directed DNA polymerase alpha catalytic subunit POL1): swi7-1 (amino_acid_mutation, Not assayed or wild type, cell growth assay) PMID:8423854
- shf1 (histone H2B-K119 ubiquitin ligase complex (HULC) subunit Shf1): shf1delta (deletion, gel electrophoresis) PMID:35908934
- raf2 (CLRC ubiquitin ligase complex subunit Raf2): raf2delta (deletion, cell growth assay) PMID:16157682

Further genes annotated to more specific terms (241):
erg4, atp16, rad16, dss1, rps1002, erd2, swi10, tma23, cyp8, whi5, dni1, spe1, adh4, fyv7, rps2801, rpp101, gsf1, atp17, cnp3, cph2, elp3, ubp14, sep1, icp55, srb10,
paf1, rpl3001, yhm2, hip4, rpl3801, rpp102, sim3, tsr401, atp5, rps1202, sir2, SPOM_SPAPB24D3.08C, img2, dcw1, rpl502, csm1, rcf2, SPOM_SPAC26H5.09C, hul5, ilv6, srm1, atg3, rpl3702, bst1, ric1,
ubr1, gar2, SPOM_SPBC16A3.02C, hip1, mre11, SPOM_SPBC428.15, mpn1, SPOM_SPAC11D3.15, SPOM_SPAC22E12.18, rad52, swi3, clr4, msc1, sxa1, rpl1201, par1, rpl4301, rgp1, cdt2, asf1, elp4, rgf1, ubc12, mam4, eme1,
inv2, mim1, msh2, atp4, cdc23, rpl1602, cti1, psr1, fim1, dbl7, rpl2102, mmp1, wis1, nit1, his7, mcm2, ubx3, SPOM_SPAC6C3.03C, lsk1, mcm4, gap1, rps2201, zfs1, atp25, mrc1,
tsr402, atp1, tor1, rps901, mms1, mug58, sec71, grx3, sgo1, ubi4, swi5, cho1, trm5, erp5, fkh2, ltv1, rps002, cbp3, cbp1, mic19, pxd1, cts2, hip3, spe2, swd1,
mcm6, ckb1, rqt3, trm140, lsd1, atp7, dcn1, rpl2002, rho3, bud20, lip2, hit1, vsl1, hva22, nrm1, zuo1, spt4, atg24, rrp17, sbh1, mrh5, sdh1, cph1, art1, afg1,
tea2, rsn1, rec15, clr1, hus5, rpl902, meu17, cbs2, rrp14, fab1, elp2, dis2, SPOM_SPAPJ695.01C, cnt5, trm734, puc1, pdi2, msh3, tdh1, ubi1, elp6, SPOM_SPAC25G10.01, hsr1, rpl1601, rpl1101,
ppn1, alp13, swi1, met16, SPOM_SPBC16H5.08C, bcs1, cwf12, clr2, rpl801, rpl702, map1, med20, lsg1, SPOM_SPAC11D3.10, cid16, pdc1, arp8, rps23, SPOM_SPAC227.17C, pdb1, dot2, spp1, SPOM_SPCC320.03, mug168, rik1,
php3, cgr1, SPOM_SPAC23C11.06C, pxr1, pfh1, rpl302, fkh1, spf1, nop52, SPOM_SPAC1786.04, ssp1, ufd2, set2, rpl2101, avt5, pku80, hos2, swd2, gcn3, rps602, SPOM_SPAC23C4.09C, rpl2401, php5, nab2, rxt3,
mtf2, rad57, pcf1, sds23, rpl39, rpl3703, clr3, cox5, rpl501, pof3, slm9, rpl3601, spt6, spp2, atp2, sco1

Phenotype: abnormal mating type switching
A cellular process phenotype observed in the vegetative growth phase of the life cycle in which mating type switching is abnormal.
Identifier: FYPO:0000468
Synonyms: abnormal mating type switching during vegetative growth
Parent terms: is a developmental process phenotype; is a DNA metabolism phenotype during vegetative growth; is a abnormal metabolic process during vegetative growth
Child terms with annotated genes: abolished mating type switching (8); decreased mating type switching (245); increased mating type switching (1); abnormal mating type switching resulting in duplication or deletion in mating-type region (17)
